ZNF354B (Homo sapiens): relations recorded in curated interaction databases

ZNF354B interacts with ADARB1 (BioGRID) [PMID 33961781]; MYC (IntAct) [PMID 21150319]; TRIM25 (BioGRID) [PMID 29117863]; TRIM28 (BioGRID) [PMID 33961781].